# ARID2 (AT-rich interaction domain 2)

Organism: Homo sapiens
Source: ChEA3 tissue library, skin
Content: genes co-expressed with the factor in samples of this tissue

Co-expressed genes (300):
MTND6P32, ANAPC4, GSDMB, MANSC1, POLK, ZFP14, TCF7L2, RBM43, FTLP4, PA2G4P4, ZNF345, ZNF875, BMS1P1, PIAS2, RP11-646I6.3, TLR6, COQ10B, RPL5P13, AC006461.2, CNOT7, FBXO25, RP11-90P5.1, MSL2, N4BP2L2, RP11-402J6.3,
ARID4B, TNRC6B, ATF7IP2, CCNT1, GLCCI1, KANSL1L, CFAP221, RP4-631H13.6, CCDC30, CEP43, PTRH2, AC003989.3, RPL7L1P12, TAS2R19, AFG3L1P, AL662852.1, AL929561.1, BX248413.1, CR388407.1, CR547123.1, CR933783.1, KCNN3, RP11-804H8.5, BCAS2P2, ZNF154,
LRIG2, STXBP3, AGO3, RABGAP1L, POU5F2, RNF139, ZC3H6, ZMAT1, AK7, AC083875.2, ZNF681, CTD-2372A4.1, TPT1P1, HNRNPH1, EEF1DP2, AC017080.1, PCF11, ZNF224, ATAD2B, RAB21, KMT2E, RC3H1, ZBTB25, MPIG6B, ZNF292,
PNISR, RYR3, OLA1P3, ZNF431, SENP7, SLC71A3P, DMAC2L, BRWD3, ZNF675, TMEM236, INO80D, ZNF430, FAM227A, RPS6KA5, RGS22, PTBP2, RNF125, GTF2IP1, RNPC3, C8orf34, TOGARAM2, FAM221A, PCDHB11, EFCAB12, NHLRC2,
BKGD, SCHIP1, GHR, HYCC2, SLC16A10, ZKSCAN3, SCARF1, CLCN5, ARID1B, EIF4E, SASH1, CTD-2554C21.2, CENATAC, ABHD18, TIMM9P2, L3MBTL4, CARD8, MDM4, NOX1, CLEC7A, ZNG1A, RSBN1L, MBTD1, CFHR1, ZNF677,
BAZ2B, GLB1L3, PER2, RCOR3, NFIA, PDK1, SLC60A2, FBXL20, MCM9, ETFBKMT, CCDC171, RP5-1000K24.2, STRC, PFN1P2, RHOXF2, CHN2, PCDHGA8, IRAK1BP1, TVP23C, CBX3P2, TRIM13, ZNF273, LCTL, ESR2, TAF1,
LHFPL5, SPATA6L, NME7, MYB, TET3, UBN2, TFDP2, ZNF85, ZNF506, ZNF8, ZNG1E, SSTR2, CCDC90B, TNRC6C, ZNF382, CENPC, TULP4, CATSPERG, REDIC1, ZNF490, REST, CARF, ZNF529, PLEKHH2, CCDC180,
KCNE1, CA13, ZC2HC1A, ALG13, KATNBL1, ZNF726, WDR93, STYX, RFX3, CCL28, ZNF548, EVI5, CTRC, SERPINA10, MRPS36P4, CDC42SE2, ZNF891, ZNF662, ATRX, TMEM65, N4BP2L1, SYNRG, TBL1XR1, NF1, SRGAP2C,
EFCAB6, ACADL, MTHFD2L, RP11-307A17.2, RP11-484L7.2, CCDC82, KLHL6, SPAG16, BCL11A, ZNF736, RP11-886H22.1, YAF2, NACA4P, TRA2A, ARFGEF1, PPP2R5E, PCMTD1, MAK, MRTFB, HIPK1, SLC1A6, CORIN, RP11-504P24.3, PLEKHD1, ATP6V0A2,
SLC35A3, ZNF557, TMEM106B, HOOK3, GCSAML, CLK4, HSD17B13, PDS5B, CSNK1A1, XRN1, LCORL, RP11-169L17.3, GABPB2, TMEM213, DIP2C-AS1, FAM153B, ZFAND6, TRIM33, LINC02210, OLA1P2, AK9, RP11-290L7.5, RAB42, CFAP74, PDE6A,
DTWD2, SCAPER, FBXW7, TCF4, KRABD4, RP4-635E18.9, SMIM14, SLC14A2, PLEKHA1, CRLF3, ADGRG2, TMEM168, DNAAF1, ARHGEF26, ZNG1F, SLC47A1, LRRC34, NR5A2, TRAF5, PPP5D1P, SPATA17, ZNF713, SCAI, GPR12, TMEM184C,
SCAND2P, POLI, POLR1HASP, CFAP206, GAN, RP5-961K14.2, EXOSC6, RPGR, MAP3K1, CNTNAP3B, P2RY14, DBR1, CACNB4, CYP2B7P, TLR3, C1orf56, CLNK, RP11-158I9.1, ZNF793, ZNG1B, KCNA7, BTNL9, PPP1R12A, ADAM29, ATP6AP1L
